Transcription factor: HOXC6 (homeobox C6)
Species: Homo sapiens
Database: ChEA3 tissue library, upper GI
Content: genes co-expressed with the factor in samples of this tissue

Co-expressed genes (300):
SP6 SNX18P8 LY6G6D RP11-809N8.5 NASP RP11-520B13.8 MTCO2P11 CTC-360G5.8 RP11-427P5.2 MTND5P27 RP11-249L21.4 PTH GAPDHP40 AL358852.1 CCL3P1 DTD2 RP11-42D20.1 RPSAP11 OSTCP1 BRIP1 CBLN4 TBC1D3D C17orf107 RPS4XP21 CBX3P3
FAM110D LRRC20 SAP25 BTF3P10 ZNF879 SULT6B1 ANKRD13D RPL7P60 NUFIP1 SLC26A10P AC020983.5 RP11-299L17.1 PLSCR5 RP11-307O1.1 FKRP CATSPERT SPACDR TAS2R63P USP13 SYCE2 RPL10P5 ZNF391 TBX1 FGF2 RPL36P2
RP11-296O14.2 PLEKHG4 RHOJ NCAPG2 DNM1P46 NPW TRHDE TTLL7 EXOC5P1 RPL35P1 C2CD4C RPL13AP17 PEX3 RP11-778D9.4 PUS7 NUBPL LHCGR AC092881.1 ZMYND12 VASN STK10 CABP4 CYP7B1 RPL39P5 DPEP1
RP11-216N21.2 PRKD2 RPS20P4 LRRC24 RP11-153I24.5 RPL10P15 LRFN5 GOLT1A EXT1 ATP5PDP4 THAP12P9 RPL9P2 ANGEL1 SEPTIN7P8 RPL5P29 CSTF2 STK35 FDXACB1 HNRNPCP3 KLHL29 OXER1 RP11-6L6.2 PCMTD1P2 RP11-44F21.4 CTD-2666L21.3
PRH1-PRR4 RP11-365D9.1 RBM18 ZDHHC4 RP3-405J10.5 PITHD1 LYN SLC25A5 MMUT RPS10P28 BST2 ANKMY2 SURF6 BMS1P11 UAP1L1 SH3BGR THAP4 TMEM216 TIMELESS GOLGA1 TTI2 AIP RP11-1099M24.8 MTHFR KANK4
HSD17B1P1 PTPRU RP11-244H3.4 LRRC8E MET PDZD9 ZNF598 FBXL15 LYPLA2 RP11-102M11.1 NPM1P22 RP11-368M16.3 KIF20A MMP23A FANCB SPRED3 RP11-448G4.2 RP11-401L13.4 RP11-392P7.1 AP000295.9 WFDC2 AQP7 SINHCAFP2 RPL21P116 IQCK
PCSK9 ZNF586 SLC6A8 ANKZF1 CCDC97 POLE2 PSMC2 RP4-796I17.5 RPL7AP11 MRPL37 VWCE DCTN1 CCNB2 HS3ST5 EEF1GP4 RP11-80H18.3 PRR5L PAOX HSPD1P2 AC008155.2 SP2 CTH DMAP1 RP11-51L5.2 BMS1P9
MND1 RAB29 PPP2R3C RFC2 MRPS35 RPL12P42 ZSWIM3 PTGES3 SDHDP1 DAP3P2 YEATS4 TBCAP1 OAS3 ST13P18 EBAG9 DBIL5P2 CBX3P5 RP11-113C12.8 MRPL9 HPS5 RIF1 AC079781.8 FSTL4 TCERG1 ZNF281
RPL18AP14 RPL29P28 RP11-526D8.11 ZNF502 LCA5 TSPAN4 GPR37 ATG13 CENPM KNOP1 ALOX5 KRT42P TGDS HARS2 NGDN PHGDH SOCS5 DDX10 RP11-543B16.1 CBX8 MGARP RPL36A-HNRNPH2 MBTPS1 GAPDHP70 ZNF775
RP11-1166P10.6 DYRK2 RFT1 ANKRD62 SMARCD2 ITGB1BP1 MED28P3 ZW10 OPN3 RP11-439L8.2 ZNF221 RTF2 CTD-2522E6.4 RP11-477E3.2 RPEL1 PISD LCN12 RPL13AP6 RP11-203I16.7 KCNS3 TTC4 ORC1 SCARB1 AC004556.1 CPLANE2
ARMC2 DHRS4L2 RP11-8L18.3 REEP4 NAP1L4P1 POMT2 SUCLG2P4 RP11-216N21.1 ZNF845 POLR3D RPL10AP2 CCT6P2 ISM2 LANCL2 SLCO4C1 IRF5P1 AQP5 CACYBPP2 CSNK2A2 OLFML2A RAX2 RWDD3 ZSCAN29 TGFBI KCTD9P4
MOGS ZNF555 RP11-424C20.2 LSM14B RPS20P32 RP11-203I2.2 EMC2 C13orf42 KANSL2 TTC27 ARMC5 PCDHB10 POLR2C TBL2 FBXL13 SUMO4 UBE3B GDF9 SDR42E2 CHN2 ATP7B NEK4 GNB2 CPN2 GRWD1
